polyprenol catabolic process
Gallus gallus, Gene Ontology annotations

The chemical reactions and pathways resulting in the breakdown of polyprenols, prenols with more than 4 isoprenoid residues, which may be all-trans, or a mixture of cis and trans.

Identifier: GO:0016095
Synonyms: polyprenol breakdown; polyprenol catabolism; polyprenol degradation
Parent terms: is a isoprenoid catabolic process; is a polyprenol metabolic process; is a alcohol catabolic process
Aspect: biological process
Evidence codes: IEA electronic annotation

Genes annotated directly (1):
- SRD5A3 (steroid 5 alpha-reductase 3): involved in, IEA
